# GUAAGGG

Organism: Mus musculus
Source: miEAA, miRBase Seed family mature

microRNAs (1):
- mmu-miR-6898-5p
